# abnormal circulating enzyme level

Organism: Mus musculus
Source: Mouse Genome Informatics, Mammalian Phenotype annotations of single-gene genotypes
Further genes annotated only to more specific terms: 1360

aberrant concentration in the blood of any of the proteins that act as catalysts for biological reactions

Genes whose perturbation gives this phenotype (24):
- Abcb4 (ATP-binding cassette, sub-family B member 4): Abcb4<tm1Bor>/Abcb4<tm1Bor> PMID:11368757; Abcb4<tm1Bor>/Abcb4<tm1Bor> PMID:14752830
- Acad8 (acyl-Coenzyme A dehydrogenase family, member 8): Acad8<m1Ytc>/Acad8<m1Ytc> PMID:21659959
- Ank (progressive ankylosis): Ank<tm1.1Ejr>/Ank<tm1.1Ejr> PMID:19257826
- Bpnt1 (3'(2'), 5'-bisphosphate nucleotidase 1): Bpnt1<tm1Yrk>/Bpnt1<tm1Yrk> PMID:23479625
- Chd7 (chromodomain helicase DNA binding protein 7): Chd7<tm2a(EUCOMM)Wtsi>/Chd7<+> PMID:36232804
- Col18a1 (collagen, type XVIII, alpha 1): Col18a1<tm1Hms>/Col18a1<tm1Hms> PMID:21085708
- Fech (ferrochelatase): Fech<m1Pas>/Fech<m1Pas> PMID:1939658
- Fndc5 (fibronectin type III domain containing 5): Fndc5<em21Gpt>/Fndc5<em21Gpt> PMID:27504012
- Gga1 (golgi associated, gamma adaptin ear containing, ARF binding protein 1): Gga1<Gt(AN0619)Wtsi>/Gga1<Gt(AN0619)Wtsi> PMID:22291915
- Gga3 (golgi associated, gamma adaptin ear containing, ARF binding protein 3): Gga3<Gt(RRC067)Byg>/Gga3<Gt(RRC067)Byg> PMID:22291915
- Gnptab (N-acetylglucosamine-1-phosphate transferase, alpha and beta subunits): Gnptab<Gt(OST97730)Lex>/Gnptab<Gt(OST97730)Lex> PMID:17962477
- Hps1 (HPS1, biogenesis of lysosomal organelles complex 3 subunit 1): Hps1<ep>/Hps1<ep> PMID:115747
- Idua (iduronidase, alpha-L): Idua<tm1Clk>/Idua<tm1Clk> PMID:18511319
- Il10 (interleukin 10): Il10<tm1Cgn>/Il10<tm1Cgn> PMID:16497487
- Mdk (midkine): Mdk<tm1Tmu>/Mdk<tm1Tmu> PMID:15482347
- Mfng (MFNG O-fucosylpeptide 3-beta-N-acetylglucosaminyltransferase): Mfng<tm1.1Cfg>/Mfng<tm1.1Cfg> PMID:23118208
- Mir122 (microRNA 122): Mir122<tm1.1Kgh>/Mir122<tm1.1Kgh> PMID:22820288
- Ncor2 (nuclear receptor co-repressor 2): Ncor2<tm1Rev>/Ncor2<tm1Rev> PMID:24191050
- Ofcc1 (orofacial cleft 1 candidate 1): Ofcc1<tm1.2Tohn>/Ofcc1<tm1.2Tohn> PMID:22242126
- Ptn (pleiotrophin): Ptn<tm1Tmu>/Ptn<tm1Tmu> PMID:15482347
- Tlr4 (toll-like receptor 4): Tlr4<Lps-d>/Tlr4<Lps-d> PMID:15996225; Tlr4<lps-del>/Tlr4<lps-del> PMID:15996225
- Tmbim1 (transmembrane BAX inhibitor motif containing 1): Tmbim1<tm1Noj>/Tmbim1<tm1Noj> PMID:16636500
- Usp18 (ubiquitin specific peptidase 18): Usp18<tm1Dez>/Usp18<tm1Dez> PMID:24648452
- Wwox (WW domain-containing oxidoreductase): Wwox<tm1Ria>/Wwox<tm1Ria> PMID:18487609

Identifier: MP:0001570
Synonyms: abnormal blood enzyme level
Parent terms: is a abnormal enzyme/coenzyme level; is a abnormal circulating protein level
Child terms with annotated genes: abnormal circulating alkaline phosphatase level (668); abnormal circulating aspartate transaminase level (390); abnormal circulating alanine transaminase level (480); abnormal circulating renin level (27); abnormal circulating amylase level (140); abnormal circulating creatine kinase level (67); abnormal circulating pyruvate kinase level (2); abnormal circulating glutamate dehydrogenase level (3); abnormal circulating lipase level (30); abnormal circulating lactate dehydrogenase level (32); abnormal circulating factor IX level (3); increased circulating enzyme level (1135); decreased circulating enzyme level (278); abnormal circulating factor XI level (2)
